# PMC6449224 F4

Organism: Homo sapiens
Source: Enrichr library PFOCR Pathways 2023
Set type: genes read from a pathway figure of a published paper
Resource: https://pfocr.wikipathways.org/

Genes (21):
- AR (androgen receptor)
- BAD (BCL2 associated agonist of cell death)
- BTC (betacellulin)
- CAMK2G (calcium/calmodulin dependent protein kinase II gamma)
- CBL (Cbl proto-oncogene)
- CRK (CRK proto-oncogene, adaptor protein)
- EGF (epidermal growth factor)
- ERBB2 (erb-b2 receptor tyrosine kinase 2)
- ERBB4 (erb-b2 receptor tyrosine kinase 4)
- EREG (epiregulin)
- GRB2 (growth factor receptor bound protein 2)
- HBEGF (heparin binding EGF like growth factor)
- JUN (Jun proto-oncogene, AP-1 transcription factor subunit)
- MTOR (mechanistic target of rapamycin kinase)
- MYC (MYC proto-oncogene, bHLH transcription factor)
- NRG2 (neuregulin 2)
- NRG4 (neuregulin 4)
- PAK6 (p21 (RAC1) activated kinase 6)
- PRKCA (protein kinase C alpha)
- SHE (Src homology 2 domain containing E)
- TGFA (transforming growth factor alpha)

Study: PMC6449224
